Organism: Mus musculus
Source: Gene Ontology annotations
Aspect: biological process
Evidence codes: IDA direct assay

Genes annotated directly (1):
- Angpt1 (angiopoietin 1): acts upstream of or within, IDA PMID:20060382

Further genes annotated to more specific terms (2):
Cd74, Cxcr4

GO term: regulation of macrophage migration inhibitory factor signaling pathway
Any process that modulates the frequency, rate or extent of macrophage migration inhibitory factor signaling pathway.
Identifier: GO:2000446
Synonyms: regulation of macrophage migration inhibitory factor signalling pathway; regulation of MIF signaling pathway
Parent terms: is a regulation of cytokine-mediated signaling pathway
Regulates: regulates macrophage migration inhibitory factor signaling pathway
Child terms with annotated genes: positive regulation of macrophage migration inhibitory factor signaling pathway (2)
